# chemical compound accumulation: decreased (amino acid)

Organism: Saccharomyces cerevisiae S288C
Source: Saccharomyces Genome Database phenotype annotations

Genes whose perturbation gives this phenotype (3):
- CAR2 (ornithine-oxo-acid transaminase): null, classical genetics, decreased levels of Asp, Ile, Leu and Arg during log phase growth PMID:31646149
- ATG1 (serine/threonine protein kinase ATG1): null, classical genetics, nitrogen starvation, preservation of amino acid levels is compromised; substantial effects on Asp, Glu, Val, and Gln, mod PMID:33397945
- CHO2 (phosphatidylethanolamine N-methyltransferase): null, classical genetics, amino acid pools are depleted in the null mutant in both YPD and SMM media PMID:36627750

Parent terms: is a chemical compound accumulation: decreased
